Organism: Rattus norvegicus
Source: Reactome, Enrichment Map gene sets
Note: members projected from human orthologs

Genes (20):
Acy1, Acy3, Akr7a2, Akr7a3, Cyp1a2, Cyp2a3, Cyp3a18, Cyp3a2, Cyp3a23-3a1, Cyp3a62, Cyp3a9, Dpep1, Dpep2, Ggt1, Ggt5, Ggt6, Ggt7, Mgst1, Mgst2, Mgst3

Pathway: Aflatoxin activation and detoxification
Identifier: R-RNO-5423646.1
